Organism: Drosophila melanogaster
Source: FlyBase phenotype annotations (phenotypic class, or the anatomical structure affected)

Genes whose perturbation gives this phenotype (3):
- bsd (back seat driver): bsd<1> (embryonic stage) PMID:35140224
- tum (tumbleweed): tum<DH15> (embryonic stage) PMID:35140224
- polo (polo): polo<KG03033> (embryonic stage) PMID:35140224; polo<1> (embryonic stage) PMID:35140224

Further genes annotated to more specific terms (9):
- Grip (Glutamate receptor interacting protein)
- if (inflated)
- kon (kon-tiki)
- LanB1 (LanB1)
- lola (longitudinals lacking)
- mys (myospheroid)
- numb (numb)
- tey (teyrha-meyrha)
- tok (tolkin)

Phenotype: muscle cell of ventral longitudinal muscle 1
Any muscle cell (FBbt:00005074) that is part of some ventral longitudinal muscle 1 (FBbt:00059151).
Identifier: FBbt:00110301
Synonyms: VL1 muscle cell
Parent terms: is a ventral longitudinal muscle cell; part of ventral longitudinal muscle 1
Child terms with annotated genes: muscle cell of mesothoracic ventral longitudinal muscle 1 (1); muscle cell of metathoracic ventral longitudinal muscle 1 (1); muscle cell of A1-7 ventral longitudinal muscle 1 (9)
